Organism: Homo sapiens
Source: Harmonizome dataset DisGeNET Gene-Phenotype Associations
Set type: phenotype
Association: gene-phenotype associations curated from genetic association studies
Measurement: genetic association by data aggregation from genome-wide association and other genetic association studies

Genes (8):
ALDH4A1, TNFRSF11A, PRODH, SLC6A19, SLC36A2, TNFRSF11B, SLC6A20, PLOD2

Gene set: Hydroxyprolinuria
An increased concentration of 4-hydroxy-L-proline the urine. (Human Phenotype Ontology, HP_0003080)
Link: https://www.disgenet.org/browser/0/1/0/C0948585
